Transcription factor: ARHGAP35 (Rho GTPase activating protein 35)
Species: Homo sapiens
Database: ChEA3 tissue library, heart
Content: genes co-expressed with the factor in samples of this tissue

Co-expressed genes (300):
RBSN, CEP104, HTT, MTOR, ZNF592, FAM193A, KMT2D, HIPK1, PRPF8, ATXN2, ZCCHC14, WNK1, RREB1, SYNRG, RPRD2, MRTFB, MARK3, ERC1, ZNF318, HUWE1, NOL9, HIVEP1, TRAPPC10, MAVS, BAZ1B,
LARP4, NUP98, SOCS7, SP1, KANSL1, UBE4A, FAM120B, INPP4A, ZSCAN25, AFF4, GATAD2B, ZZEF1, TNRC6A, LARP1, ZNF236, ZSCAN22, MED1, TJP1, BRAP, CTD-2010I16.1, PTPN14, TEAD1, FOXJ3, ATP6V0A2, MIDEAS,
PDZD8, PHF12, NCOA6, ANKRD17, TNRC6C, MON2, HIPK2, NUP153, BICRAL, SLC38A1, PCDHGB7, PIK3C2B, HEATR6, WDR20, SNX19, MTCL2, RFFL, RNF34, CREB3L2, GIT2, ZNF532, DNAH10OS, CRKL, BPNT2, UBE3B,
SERTAD2, SPTAN1, RBM28, DOCK5, AFF1, CSRNP2, PRDM15, POLR3B, DCAF1, FOXJ2, SETD2, GPATCH8, DIDO1, BRPF3, FAM120C, SETD1B, NCOA2, NR2C2, CDK5RAP2, USP7, RBM33, PRKCE, ARFGEF2, PDCD6IP, MSL2,
FARP2, SENP5, AKAP11, CASP2, DHX8, SPEN, PIP5K1A, ARHGEF11, ZNF746, SCAF8, OTULIN, ZFYVE26, LATS1, LUZP1, ZNF507, APPL2, CLASP1, WDFY2, RP11-288H12.3, EMSY, PCDHGC4, ZNF623, DHX35, ATP9A, TNKS,
CDK13, VEZF1, GPR75, LMTK2, DNAJC16, ZFR, GIGYF2, SLC25A44, NUP214, CHD2, SYNJ1, MDM4, SON, POLR3C, PHACTR4, HMG20A, SPG11, PHAF1, TLK2, CNOT4, VPS39, DYRK1A, RNF111, EIF4EBP2, AGO1,
RAD54L2, ITPR1, ZNF587, TGFBRAP1, ATP11A, CREBBP, SIN3A, RNF38, ZXDB, SPIRE1, CHD8, ZXDC, AHCTF1, ZNF621, NSUN4, TNRC6B, ANKRD11, TMPPE, KANSL2, RP11-216N14.7, PRDM2, CHD6, STAU1, ETV3, ICE1,
PPP1R10, USP38, URB2, AVIL, FBXO34, KICS2, ASH1L, MASP2, MTPAP, TTC17, TSSK4, AREL1, DRC3, RNF216, PDE12, PRDM10, NIPBL, UBR4, KMT2A, XPO7, SLC35F6, ZNF445, ASXL2, TCP11L2, ZNF7,
MED13L, TRMT10B, RP11-274B21.1, THRAP3, GARRE1, DNAH1, SEC24B, TMEM131, N4BP1, STK35, HLCS, SAMD8, EIF4G2, METTL16, ATXN7, ZSWIM6, ZNF134, CNOT1, SMC1A, ZNF35, ZFYVE9, HIF1AN, SLX4IP, EXOC8, FBXO42,
BTRC, JAG1, CTCF, EP400, UBE4B, TCTN1, TTC28, MED17, COX15, SMYD4, UGGT1, RNF168, TAMM41, POLR2D, ANKRD61, DRC2, AHNAK, BTBD7, CCDC40, LINC02693, SPTBN1, ARHGAP21, EPC2, LIN54, ARID2,
TMED8, MAK, PCDH7, CYREN, GON4L, KLHDC10, LSM12P1, BAG5, ZNF708, BCAS3, AMER1, RP11-188C12.2, TCEANC2, PIK3R4, USP32, FBXL18, GOLGA1, TTI1, LRRC57, ZDHHC3, TENT2, DICER1, FKBP15, BRD10, WAPL,
ZBTB11, CYP2T1P, UBN2, ZNF407, SNAP29, RP1L1, RELCH, GTF2I, RP11-589M4.4, KIF1B, ANKHD1-EIF4EBP3, FBXL14, DPP8, ARHGAP32, KPNA4, PRMT3, POM121C, CLIP1, PRRC2C, AGFG1, ARMC8, AMBRA1, DNAJC5, OR7E7P, PKP4
